# Rad51C-XRCC3 complex

Organism: Saccharomyces cerevisiae S288C
Source: Gene Ontology annotations
Aspect: cellular component
Evidence codes: IBA biological aspect of ancestor; IDA direct assay; IPI physical interaction

A DNA recombinase mediator complex that contains the Rad51 paralogs RAD51C and XRCC3, or orthologs thereof.

Genes annotated directly (2):
- RAD55 (putative DNA-dependent ATPase RAD55): part of, IPI PMID:22020281; IDA PMID:9159392; IBA
- RAD57 (putative DNA-dependent ATPase RAD57): part of, IPI PMID:22020281; IDA PMID:9159392

Identifier: GO:0033065
Synonyms: CX3 complex; Rad55-Rad57 complex
Parent terms: is a DNA recombinase mediator complex; is a nuclear protein-containing complex
